NCI-H1650
Homo sapiens, Harmonizome dataset Sanger Dependency Map Cancer Cell Line Proteomics

Link: https://cellmodelpassports.sanger.ac.uk/passports/SIDM00745
Set type: cell line
Association: gene-cell line associations by differential expression of genes across cell lines
Measurement: protein expression by mass spectrometry

Higher abundance (99):
- KLC4 (kinesin light chain 4)
- PIGS (phosphatidylinositol glycan anchor biosynthesis class S)
- RGS19 (regulator of G protein signaling 19)
- ITGA6 (integrin subunit alpha 6)
- ITGA4 (integrin subunit alpha 4)
- AP1S1 (adaptor related protein complex 1 subunit sigma 1)
- OBSL1 (obscurin like cytoskeletal adaptor 1)
- AP1G1 (adaptor related protein complex 1 subunit gamma 1)
- MIMS1 (mitochondrial inner membrane structural 1)
- DNAJB2 (DnaJ heat shock protein family (Hsp40) member B2)
- WAPL (WAPL cohesin release factor)
- CLPTM1 (CLPTM1 regulator of GABA type A receptor forward trafficking)
- RAB1A (RAB1A, member RAS oncogene family)
- DHODH (dihydroorotate dehydrogenase (quinone))
- CLPTM1L (CLPTM1 like)
- TMEM245 (transmembrane protein 245)
- RAB33B (RAB33B, member RAS oncogene family)
- PIGK (phosphatidylinositol glycan anchor biosynthesis class K)
- CNNM4 (cyclin and CBS domain divalent metal cation transport mediator 4)
- WFS1 (wolframin ER transmembrane glycoprotein)
- KRT1 (keratin 1)
- GPAA1 (glycosylphosphatidylinositol anchor attachment 1)
- TMCO1 (transmembrane and coiled-coil domains 1)
- TGOLN2 (trans-golgi network protein 2)
- TAX1BP1 (Tax1 binding protein 1)
- SDC4 (syndecan 4)
- KRT9 (keratin 9)
- ZMPSTE24 (zinc metallopeptidase STE24)
- ATP2B2 (ATPase plasma membrane Ca2+ transporting 2)
- EMC7 (ER membrane protein complex subunit 7)
- KIF20B (kinesin family member 20B)
- KRT77 (keratin 77)
- MTFMT (mitochondrial methionyl-tRNA formyltransferase)
- CDNF (cerebral dopamine neurotrophic factor)
- DHX16 (DEAH-box helicase 16)
- TOE1 (target of EGR1, exonuclease)
- PGRMC2 (progesterone receptor membrane component 2)
- TMED9 (transmembrane p24 trafficking protein 9)
- KRAS (KRas proto-oncogene, GTPase)
- MMS19 (MMS19 cytosolic iron-sulfur assembly component)
- GOLPH3 (golgi phosphoprotein 3)
- PPIC (peptidylprolyl isomerase C)
- PIGT (phosphatidylinositol glycan anchor biosynthesis class T)
- KRT2 (keratin 2)
- TECR (trans-2,3-enoyl-CoA reductase)
- POFUT1 (protein O-fucosyltransferase 1)
- VMA12 (vacuolar ATPase assembly factor VMA12)
- JAM3 (junctional adhesion molecule 3)
- CTNNA1 (catenin alpha 1)
- KRT10 (keratin 10)
- AMFR (autocrine motility factor receptor)
- CTNND1 (catenin delta 1)
- MANBAL (mannosidase beta like)
- VPS13A (vacuolar protein sorting 13 homolog A)
- TEX264 (testis expressed 264, ER-phagy receptor)
- EMC10 (ER membrane protein complex subunit 10)
- GDE1 (glycerophosphodiester phosphodiesterase 1)
- CTNNA2 (catenin alpha 2)
- UMPS (uridine monophosphate synthetase)
- TOMM6 (translocase of outer mitochondrial membrane 6)
- ALMS1 (ALMS1 centrosome and basal body associated protein)
- C5orf15 (chromosome 5 open reading frame 15)
- VPS41 (VPS41 subunit of HOPS complex)
- CDC42 (cell division cycle 42)
- SIPA1 (signal-induced proliferation-associated 1)
- OPA3 (outer mitochondrial membrane lipid metabolism regulator OPA3)
- PDF (peptide deformylase, mitochondrial)
- TMED10 (transmembrane p24 trafficking protein 10)
- UQCR10 (ubiquinol-cytochrome c reductase, complex III subunit X)
- TFRC (transferrin receptor)
- GNAS (GNAS complex locus)
- ERMP1 (endoplasmic reticulum metallopeptidase 1)
- RAB15 (RAB15, member RAS oncogene family)
- HGFAC (HGF activator)
- VN1R110P (vomeronasal 1 receptor 110 pseudogene)
- TXNDC15 (thioredoxin domain containing 15)
- RAB18 (RAB18, member RAS oncogene family)
- HS2ST1 (heparan sulfate 2-O-sulfotransferase 1)
- TMED1 (transmembrane p24 trafficking protein 1)
- C9orf78 (chromosome 9 open reading frame 78)
- ESYT2 (extended synaptotagmin 2)
- VAPB (VAMP associated protein B and C)
- CCNYL1 (cyclin Y like 1)
- ABCC1 (ATP binding cassette subfamily C member 1 (ABCC1 blood group))
- POR (cytochrome p450 oxidoreductase)
- BAZ1A (bromodomain adjacent to zinc finger domain 1A)
- LACTB (lactamase beta)
- ENDOD1 (endonuclease domain containing 1)
- RAB1B (RAB1B, member RAS oncogene family)
- EI24 (EI24 autophagy associated transmembrane protein)
- TMX2 (thioredoxin related transmembrane protein 2)
- PPL (periplakin)
- PPP4R2 (protein phosphatase 4 regulatory subunit 2)
- TM9SF4 (transmembrane 9 superfamily member 4)
- C2CD2 (C2 calcium dependent domain containing 2)
- TMED4 (transmembrane p24 trafficking protein 4)
- TTC4 (tetratricopeptide repeat domain 4)
- GYS1 (glycogen synthase 1)
- TOMM5 (translocase of outer mitochondrial membrane 5)

Lower abundance (98):
ACBD6, ADK, ADSL, ARFGAP3, ARGLU1, ASCC2, C11orf98, C1orf35, CARM1, CDC50A, CDKAL1, CGGBP1, CHAMP1, CHD4, CIAO1, CIRBP, CLDN12, COG6, COL19A1, CREB1, CWC15, DAXX, DAZAP1, DIAPH3, DNAJC7,
EFHD2, FAM32A, FARS2, FIP1L1, FNBP4, FOXK1, FOXK2, GATAD2A, GEMIN6, GTF2F1, GTF2F2, GTF3C4, HCFC1, HDAC2, HSPA14, INTS12, INTS3, IPO5, KPNA4, LSM4, LSM8, LUC7L2, MAX, MED10, MED22,
MIOS, MIPEP, MPHOSPH8, MTA2, NEDD8, NEK7, NOM1, NRF1, NUBP2, NUP54, NUP62, PAF1, POLE3, POLR2H, PPIL4, PPM1A, PPP1R10, PPP1R12BP1, PPP1R7, PPP1R8, PRMT5, PRRC2B, REPS1, RFC3, RNF40,
ROCK2, SART1, SERPINA10, SF1, SF3A1, SF3A3, SPIN1, SRSF4, SUGT1, TARS2, TCERG1, TCF20, TMEM223, TOX4, TPR, TSNAX, TSPYL1, UBE2A, UBE2S, UCHL1, UROD, USP36, WDR74
